Organism: Mus musculus (genes given as human orthologs)
Source: Harmonizome dataset MPO Gene-Phenotype Associations
Set type: phenotype
Association: gene-phenotype associations from phenotyping studies of knockout mice
Measurement: association by various assays depending on phenotype

Genes (59):
ADAMTS6, ANKS6, AP2B1, BICC1, BMP4, BMPR2, CC2D2A, CCDC39, CCN1, CEP290, CFC1, CIROZ, CPLANE1, DNAAF4, DNAH11, DNAH5, DNAI1, DYNC2H1, EP300, EPHA3, FGF19, FUZ, GATA4, GDF1, GPC3,
IFT140, IFT172, IFT25, IFT74, KAT6A, KIF7, LEFTY1, LEFTY2, LRP1, MEGF8, MYH10, NDST1, NEK8, NXN, PCSK5, PDS5A, PDS5B, PEPD, PITX2, PKD2, PLXND1, PRDM1, PTPN11, RXRA, SMARCA4,
SNX17, SRSF10, TBC1D32, TGFB2, TLL1, TMEM67, WDPCP, ZBTB14, ZFPM2

Gene list: abnormal atrioventricular septum morphology
any structural anomaly of the wall of the heart that separates the right atrium and left ventricle; and is located just above the septal cusp of the tricuspid valve (Mammalian Phenotype Ontology, MP_0010592)
Link: http://www.informatics.jax.org/searches/Phat.cgi?id=MP:0010592
